Organism: Homo sapiens
Source: Gene Ontology annotations
Aspect: biological process
Evidence codes: IDA direct assay

Genes annotated directly (5):
- CYP27B1 (cytochrome P450 family 27 subfamily B member 1): involved in, IDA PMID:16549446
- MN1 (MN1 proto-oncogene, transcriptional regulator): involved in, IDA PMID:15890672
- RXRA (retinoid X receptor alpha): involved in, IDA PMID:20171278
- SNW1 (SNW domain containing 1): involved in, IDA PMID:11514567; IDA PMID:9632709
- VDR (vitamin D receptor): involved in, IDA PMID:20171278

Complexes and other annotated entities (1):
- RXRalpha-VDR nuclear hormone receptor complex: involved in, IDA PMID:20171278

GO term: positive regulation of vitamin D receptor signaling pathway
Any process that activates or increases the frequency, rate or extent of vitamin D receptor signaling pathway activity.
Identifier: GO:0070564
Synonyms: positive regulation of VDR signaling pathway; positive regulation of vitamin D receptor signalling pathway; up regulation of vitamin D receptor signaling pathway; up-regulation of vitamin D receptor signaling pathway; upregulation of vitamin D receptor signaling pathway
Parent terms: is a regulation of vitamin D receptor signaling pathway; is a positive regulation of intracellular signal transduction
Regulates: positively regulates vitamin D receptor signaling pathway
